Organism: Homo sapiens
Source: Enrichr library Tabula Sapiens
Set type: marker genes of a cell type
Resource: https://tabula-sapiens-portal.ds.czbiohub.org/

Genes (100):
- CALM1 (calmodulin 1)
- MT-ND4 (mitochondrially encoded NADH dehydrogenase 4)
- RACK1 (receptor for activated C kinase 1)
- RPL7A (ribosomal protein L7a)
- AREG (amphiregulin)
- RPL36 (ribosomal protein L36)
- KLRD1 (killer cell lectin like receptor D1)
- RPL18 (ribosomal protein L18)
- RPL39 (ribosomal protein L39)
- PTMA (prothymosin alpha)
- RPLP2 (ribosomal protein lateral stalk subunit P2)
- RPS5 (ribosomal protein S5)
- CYBA (cytochrome b-245 alpha chain)
- MT-CO3 (mitochondrially encoded cytochrome c oxidase III)
- RPS6 (ribosomal protein S6)
- RPL9 (ribosomal protein L9)
- RPL21 (ribosomal protein L21)
- RPS27A (ribosomal protein S27a)
- MT-CYB (mitochondrially encoded cytochrome b)
- RPL12 (ribosomal protein L12)
- HLA-B (major histocompatibility complex, class I, B)
- RPL30 (ribosomal protein L30)
- RPS7 (ribosomal protein S7)
- MT-ND3 (mitochondrially encoded NADH dehydrogenase 3)
- RPL3 (ribosomal protein L3)
- MT-CO1 (mitochondrially encoded cytochrome c oxidase I)
- RPS3A (ribosomal protein S3A)
- HLA-E (major histocompatibility complex, class I, E)
- RPS9 (ribosomal protein S9)
- ZFP36 (ZFP36 zinc finger CCCH-type)
- TPT1 (tumor protein, translationally-controlled 1)
- RPL29 (ribosomal protein L29)
- PFN1 (profilin 1)
- RPL37A (ribosomal protein L37a)
- RPL8 (ribosomal protein L8)
- RPS8 (ribosomal protein S8)
- RPL14 (ribosomal protein L14)
- RPL32 (ribosomal protein L32)
- DDX5 (DEAD-box helicase 5)
- RPL35A (ribosomal protein L35a)
- RPL5 (ribosomal protein L5)
- RPL13A (ribosomal protein L13a)
- NKG7 (natural killer cell granule protein 7)
- TXNIP (thioredoxin interacting protein)
- DUSP2 (dual specificity phosphatase 2)
- RPS24 (ribosomal protein S24)
- CCL4 (C-C motif chemokine ligand 4)
- CXCR4 (C-X-C motif chemokine receptor 4)
- RPS2 (ribosomal protein S2)
- RPS13 (ribosomal protein S13)
- RPS21 (ribosomal protein S21)
- RPS15 (ribosomal protein S15)
- RPS19 (ribosomal protein S19)
- FTH1 (ferritin heavy chain 1)
- RPL41 (ribosomal protein L41)
- RPL34 (ribosomal protein L34)
- RPS28 (ribosomal protein S28)
- JUND (JunD proto-oncogene, AP-1 transcription factor subunit)
- RPL6 (ribosomal protein L6)
- RPL15 (ribosomal protein L15)
- TMSB4X (thymosin beta 4 X-linked)
- NFKBIA (NFKB inhibitor alpha)
- RPS27 (ribosomal protein S27)
- RPL37 (ribosomal protein L37)
- RPL28 (ribosomal protein L28)
- RPS4X (ribosomal protein S4 X-linked)
- B2M (beta-2-microglobulin)
- RPS15A (ribosomal protein S15a)
- GNLY (granulysin)
- RPS23 (ribosomal protein S23)
- TMSB10 (thymosin beta 10)
- SRGN (serglycin)
- TNFAIP3 (TNF alpha induced protein 3)
- TSC22D3 (TSC22 domain family member 3)
- EEF1A1 (eukaryotic translation elongation factor 1 alpha 1)
- RPL18A (ribosomal protein L18a)
- RPS14 (ribosomal protein S14)
- MT-CO2 (mitochondrially encoded cytochrome c oxidase II)
- RPS3 (ribosomal protein S3)
- CCL3 (C-C motif chemokine ligand 3)
- RPLP0 (ribosomal protein lateral stalk subunit P0)
- ZFP36L2 (ZFP36 like 2 zinc finger CCCH-type)
- IL7R (interleukin 7 receptor)
- RPS18 (ribosomal protein S18)
- RPL11 (ribosomal protein L11)
- GZMA (granzyme A)
- RPL19 (ribosomal protein L19)
- H3-3B (H3.3 histone B)
- EIF1 (eukaryotic translation initiation factor 1)
- MYL12A (myosin light chain 12A)
- MT-ATP6 (mitochondrially encoded ATP synthase 6)
- RPS29 (ribosomal protein S29)
- FOS (Fos proto-oncogene, AP-1 transcription factor subunit)
- MT-ND2 (mitochondrially encoded NADH dehydrogenase 2)
- CD69 (CD69 molecule)
- RPL10A (ribosomal protein L10a)
- CCL5 (C-C motif chemokine ligand 5)
- FAU (FAU ubiquitin like and ribosomal protein S30 fusion)
- BTG1 (BTG anti-proliferation factor 1)
- RPLP1 (ribosomal protein lateral stalk subunit P1)

Set: Thymus-nk Cell
